Organism: Homo sapiens
Source: Rat Genome Database disease ontology annotations
Evidence codes: IAGP association of genotype and phenotype

Genes annotated directly (2):
- AR (androgen receptor): IAGP from ClinVar; IAGP from ClinVar PMID:10221692; IAGP from ClinVar PMID:10359561; 12 more
- CDC45 (cell division cycle 45): IAGP from ClinVar PMID:28492532

Disease: Androgen Insensitivity Syndrome due to Coactivator Deficiency
Identifier: DOID:9003555
Parent terms: is a androgen insensitivity syndrome
